Organism: Mus musculus
Source: Enrichr library MGI Mammalian Phenotype 2017
Set type: genes associated with a phenotype

Genes (14):
Prkag1, Kcnn4, Polg, Lig1, Blm, Cdk5rap2, Exoc6, Kit, Smc6, Myo1c, Tspan33, E2f4, Spta1, Myb

Set: MP:0000248 macrocytosis
